Organism: Homo sapiens
Source: Enrichr library Reactome 2022
Set type: genes taking part in a curated pathway
Resource: https://reactome.org/download-data

Genes (119):
BMPR2, STUB1, PPM1A, ITGB5, FST, YBX1, WWTR1, CCNT2, UBE2M, SKI, RPS27A, E2F4, USP15, PARD6A, TGIF2, FURIN, CCNT1, AMHR2, TGFBR2, COL1A2, SERPINE1, EP300, SMAD7, ZFYVE9, UBA52,
SMAD6, FKBP1A, PPP1R15A, SMAD9, INHBB, CDKN2B, CCNK, TFDP1, RNASEH2A, CBL, SMAD4, TGIF1, SMAD3, SMAD2, PARD3, SMURF1, BMPR1B, ZFYVE16, UBE2D3, ITGA8, ITGB6, SNW1, PPP1CB, MYC, PPP1CC,
USP9X, ITGB8, PMEPA1, UBB, NCOR2, LTBP4, SRFBP1, NEDD4L, LTBP3, RBL1, UBE2D1, FSTL1, ARHGEF18, XPO1, BMPR1A, F11R, NEDD8, HDAC1, CHRDL1, MTMR4, ACVR2A, DAND5, ACVR2B, CCNC, UCHL5,
ATP1B4, ACVR1C, LTBP1, RNF111, SMAD1, NCOR1, E2F5, TFDP2, STAT1, MAPK3, NOG, ITGB3, PARP1, SMAD5, ACVRL1, BAMBI, PPP1CA, ACVR1B, MAPK1, TGFBR1, ITGB1, ITGAV, CDK8, BMP10, TRIM33,
PRKCZ, GREM2, RHOA, TGFB1, UBC, DRAP1, TGFB3, SKIL, BMP2, CGN, TGFB2, SMURF2, AMH, FOXH1, MEN1, INHBA, GDF2, FSTL3, CDK9

Gene list: Signaling By TGFB Family Members R-HSA-9006936
